Transcription factor: BATF2 (basic leucine zipper ATF-like transcription factor 2)
Species: Homo sapiens
Database: ChEA3 tissue library, prostate
Content: genes co-expressed with the factor in samples of this tissue

Co-expressed genes (300):
BATF, AMN, SAXO4, HS3ST6, IL15RA, KCND1, PLAAT2, GPX2, TBX6, AC011513.3, PLBD1, TNNT3, ETV7, TNNI2, TMPRSS4, SDCBP2, LPCAT4, FOLR2, FA2H, NECTIN4, PTPRH, B4GALNT3, SPI1, PTPN5, ARRDC2,
TRIP10, HCG4B, SMIM5, APOL1, SLC15A3, CAPN14, FOXN1, OPTN, TCIRG1, PKD2L1, LOXL4, CAPN8, SKAP1, MUC20P1, DUOXA2, HCG4P11, KRT19P1, VILL, AURKC, DUSP5, TRIM31, CXCL10, TRIM34, HAPLN3, MAP3K8,
GRB7, KRT23, TRIM8, SLC25A28, PRSS22, CD7, CLDN4, RARRES2, HHEX, ITGB7, HCG4P8, TAP1, HLA-E, STX4, PADI1, ADM, TRIM21, S100A6, HLA-G, DUOX2, ZNF750, DTX4, SECTM1, RNF39, AC234582.2,
CYP24A1, EPS8L1, KRT17P1, TPSP2, AC015688.3, CRB2, ELF3, SPNS2, ADAM8, EPHX3, BTBD16, TULP2, PPP1R36, FERMT3, PIK3IP1, KRT13, FOXI2, SNCG, WFDC2, GARIN4, SLC25A47P1, NAALADL1, ALOX12, ECM1, CYP2AB1P,
TGM5, SLC39A12, DUOXA1, HLA-DRB1, CUTC, TNNT2, LMO2, LCN1P1, RELA, PLAAT4, VSIR, GRHL3, IL34, CEACAM5, RASSF5, CTD-2026G22.1, VASP, ZHX1-C8orf76, ANXA11, CDKN1C, RAB3IL1, SLN, LGALS12, CHRDL2, PIWIL4,
PSME1, SCGB3A1, SNX31, CARD11, HAS1, NSMCE4A, CIDEA, KAT5, LAYN, KRT83, PSD, GLT1D1, CD5, UBE2L6, HSD11B1, GSTM1, KRT17P2, CD81, HLA-B, PPP1R14A, NFKBIE, NRG2, GGT6, RHOXF1, SPINK4,
VGLL1, KRT16P3, CES1P1, FABP4, TJP2, DYNC1I1, HCG4P7, SEL1L2, RAPGEFL1, MYOZ1, PLAAT5, AC008074.1, DEFB124, AC002985.3, SIPA1, TSKS, BIRC7, NCCRP1, RASGRP2, RP11-244E17.1, RP11-578F21.6, GATA3, BICD1P1, HAND1, VIP,
IGLV8-61, XPNPEP2, CTD-2587H24.4, KRT4, ZMYND15, CES5A, COX7A1, GGTA1P, DEFB1, SH3GL1P3, UBD, DNAJC19P3, IL13, AKR1C2, RP11-314N13.10, EGFL6, WDR49, SLC5A7, HLA-H, B3GNT8, TBX20, OR2I1, TMEM176B, CEACAM21, CCDC178,
PLIN1, PSMB10, RP5-874C20.8, HTRA1, HTATIP2, DEDD2, RHOV, ARPC4-TTLL3, PTGS1, CTD-2528L19.4, CRTAC1, DENND5A, FXYD6-FXYD2, HCST, TRPV4, GABRR2, RP3-369A17.6, SYN1, CHURC1-FNTB, PROSER2, GCOM1, ST3GAL4, RHCG, B3GNT3, CCDC69,
REM1, TH, MYZAP, TNFAIP2, APOL3, CASR, GAL3ST1, SMTNL1, NT5C3AP1, AKR1C1, AOC4P, BCO1, CLCA4, BEND7, PTPRCAP, MYH14, PNPLA2, TPCN1, GBP2, IER5, IRAK2, CH17-224D4.2, C10orf55, PGLYRP3, NOS2,
EBF3, CFAP58, ANGPTL5, COLEC10, HSPA7, MROH2A, ZBTB7C, SCGB1A1, EVPLL, MSLN, OVOL1, CEACAM7, GNA14, CRYBG2, TBX4, CASP1P2, PLEKHA7, GPRC5A, SEMA3B, ABI1, TJP3, MUC20, CYP2A6, CHST1, PARP12,
RTN2, TMEM51, SLC26A10P, SLC13A2, CD40, CPNE6, CSNK1A1P1, TYROBP, SLC6A12, C1orf54, CDCA4P2, SMAD3, ITPRIP, NYAP1, KAT8, HCAR3, SH2D3C, CPXM2, HLA-A, ART5, AFAP1L1, AC108448.2, RPL39P5, FGD3, GALNT15
